# failure of blastocyst formation

Organism: Mus musculus (genes given as human orthologs)
Source: Harmonizome dataset MPO Gene-Phenotype Associations
Set type: phenotype
Association: gene-phenotype associations from phenotyping studies of knockout mice
Measurement: association by various assays depending on phenotype

inability to form a blastocyst from a solid ball of cells known as a morula (Mammalian Phenotype Ontology, MP_0012129)

Genes (26):
- AATF (apoptosis antagonizing transcription factor)
- BIRC5 (baculoviral IAP repeat containing 5)
- CDH1 (cadherin 1)
- CTNNA1 (catenin alpha 1)
- EMG1 (EMG1 N1-specific pseudouridine methyltransferase)
- FBXO5 (F-box protein 5)
- FGFR2 (fibroblast growth factor receptor 2)
- GNL3 (G protein nucleolar 3)
- HNF1B (HNF1 homeobox B)
- INCENP (inner centromere protein)
- ITGB1 (integrin subunit beta 1)
- KLF5 (KLF transcription factor 5)
- LAMA1 (laminin subunit alpha 1)
- MYBBP1A (MYB binding protein 1a)
- NOC3L (NOC3 like DNA replication regulator)
- PCYT1A (phosphate cytidylyltransferase 1A, choline)
- PIKFYVE (phosphoinositide kinase, FYVE-type zinc finger containing)
- PLCB3 (phospholipase C beta 3)
- POLR1B (RNA polymerase I subunit B)
- POMT2 (protein O-mannosyltransferase 2)
- RPL38 (ribosomal protein L38)
- SERPINB5 (serpin family B member 5)
- SMN1 (survival of motor neuron 1, telomeric)
- SRSF3 (serine and arginine rich splicing factor 3)
- TEAD4 (TEA domain transcription factor 4)
- WDR36 (WD repeat domain 36)

Link: http://www.informatics.jax.org/searches/Phat.cgi?id=MP:0012129
